Organism: Homo sapiens
Source: Rat Genome Database disease ontology annotations
Evidence codes: EXP inferred from experiment; IEP expression pattern; ISO sequence orthology

Genes annotated directly (50):
- CDKN1A (cyclin dependent kinase inhibitor 1A): onset, ISO PMID:11103935
- SOX4 (SRY-box transcription factor 4): EXP from CTD PMID:16762588
- SON (SON DNA and RNA binding protein): EXP from CTD PMID:16762588
- VCAN (versican): EXP from CTD PMID:16762588
- RBFOX2 (RNA binding fox-1 homolog 2): EXP from CTD PMID:16762588
- HOMER3 (homer scaffold protein 3): EXP from CTD PMID:16762588
- JAG1 (jagged canonical Notch ligand 1): EXP from CTD PMID:16762588
- IGFBP2 (insulin like growth factor binding protein 2): EXP from CTD PMID:16762588
- ESPL1 (extra spindle pole bodies like 1, separase): EXP from CTD PMID:16762588
- GINS2 (GINS complex subunit 2): EXP from CTD PMID:16762588
- STAG3L1 (STAG3 cohesin complex component like 1 (pseudogene)): EXP from CTD PMID:16762588
- GUCY1A1 (guanylate cyclase 1 soluble subunit alpha 1): EXP from CTD PMID:16762588
- KRT15 (keratin 15): EXP from CTD PMID:16762588
- ISYNA1 (inositol-3-phosphate synthase 1): EXP from CTD PMID:16762588
- MLC1 (modulator of VRAC current 1): EXP from CTD PMID:16762588
- CDH1 (cadherin 1): EXP from CTD PMID:17520682
- ASPM (assembly factor for spindle microtubules): EXP from CTD PMID:16762588
- MIER2 (MIER family member 2): EXP from CTD PMID:16762588
- MARCKS (myristoylated alanine rich protein kinase C substrate): EXP from CTD PMID:16762588
- SERPINF1 (serpin family F member 1): EXP from CTD PMID:16762588
- MARK2 (microtubule affinity regulating kinase 2): EXP from CTD PMID:16762588
- KRT5 (keratin 5): EXP from CTD PMID:16762588
- PYGB (glycogen phosphorylase B): EXP from CTD PMID:16762588
- CCND1 (cyclin D1): EXP from CTD PMID:16762588
- ANXA7 (annexin A7): IEP PMID:17708571
- FAT1 (FAT atypical cadherin 1): EXP from CTD PMID:16762588
- ST3GAL4 (ST3 beta-galactoside alpha-2,3-sialyltransferase 4): EXP from CTD PMID:16762588
- AQP1 (aquaporin 1 (Colton blood group)): EXP from CTD PMID:16762588
- XRCC1 (X-ray repair cross complementing 1): severity, IEP PMID:33202356
- WNT5B (Wnt family member 5B): EXP from CTD PMID:16762588
- PCSK1N (proprotein convertase subtilisin/kexin type 1 inhibitor): EXP from CTD PMID:16762588
- TOP2A (DNA topoisomerase II alpha): EXP from CTD PMID:16762588
- FGF8 (fibroblast growth factor 8): ISO PMID:9840935
- BCL11A (BCL11 transcription factor A): EXP from CTD PMID:16762588
- GAS2 (growth arrest specific 2): EXP from CTD PMID:16762588
- SLC24A3 (solute carrier family 24 member 3): EXP from CTD PMID:16762588
- EFHD1 (EF-hand domain family member D1): EXP from CTD PMID:16762588
- NETO2 (neuropilin and tolloid like 2): EXP from CTD PMID:16762588
- PDZK1 (PDZ domain containing 1): EXP from CTD PMID:16762588
- DTL (denticleless E3 ubiquitin protein ligase adapter): EXP from CTD PMID:16762588
- SOX11 (SRY-box transcription factor 11): EXP from CTD PMID:16762588
- ZIM2 (zinc finger imprinted 2): EXP from CTD PMID:16762588
- IRX4 (iroquois homeobox 4): EXP from CTD PMID:16762588
- GAS6 (growth arrest specific 6): EXP from CTD PMID:16762588
- PRKD1 (protein kinase D1): EXP from CTD PMID:25240283
- ITGB4 (integrin subunit beta 4): EXP from CTD PMID:16762588
- DAPK1 (death associated protein kinase 1): EXP from CTD PMID:16762588
- FANCA (FA complementation group A): EXP from CTD PMID:16762588
- CHAF1B (chromatin assembly factor 1 subunit B): disease progression, IEP PMID:21109952
- EN1 (engrailed homeobox 1): EXP from CTD PMID:16762588

Further genes annotated to more specific terms (8):
- GON4L (gon-4 like)
- KDR (kinase insert domain receptor)
- MIR155 (microRNA 155)
- MTUS1 (microtubule associated scaffold protein 1)
- PIK3R1 (phosphoinositide-3-kinase regulatory subunit 1)
- PLAG1 (PLAG1 zinc finger)
- PTGS1 (prostaglandin-endoperoxide synthase 1)
- UCHL1 (ubiquitin C-terminal hydrolase L1)

Disease: Salivary Gland Neoplasms
Tumors or cancer of the SALIVARY GLANDS.
Identifier: DOID:9003216
Synonyms: Salivary Gland Neoplasm
Parent terms: is a salivary gland disease; is a Mouth Neoplasms
Child terms with annotated genes: pleomorphic adenoma (1); salivary gland cancer (7)
